# miR-199-5p

Organism: Homo sapiens
Source: TargetScan Human 7.2
Method: predicted from conserved seed matches in 3' UTRs; 8mer sites are usually the strongest, then 7mer-m8 and 7mer-A1

Predicted targets whose best site is 7mer-a1 (157):
PAK4, WBP11, MINPP1, NUP58, USP46, GPR180, HOXB6, SULT4A1, MAX, PTPMT1, CEP72, VEGFA, SPRED3, STAG1, ARID2, SUCO, OSTM1, SOX4, HHIP, PDE7A, MAPK4, HEATR3, DST, CEP85L, KIT,
RBM23, UBE2Q1, RFESD, SHOC2, UBALD2, SNN, SNX6, ZNF618, COL5A3, TERF2, PAOX, REEP2, RGP1, SNTB1, TBL1XR1, HAS2, ZMAT2, MEF2D, TMEM123, ARK2N, BBOF1, PURA, ANKRD52, CNOT6, NFYA,
ELAPOR2, ULK3, SLC35E4, CACNB2, ACHE, SRGAP3, ARHGEF5, PMP22, CRIM1, AGO1, MIER3, R3HDM1, SMARCA4, STRADB, SAR1A, SMARCAD1, CSNK1D, EXOSC3, KPNB1, LRP4, ARHGAP29, GATAD2B, PBRM1, FBXO33, JPH3,
AL590483.1, NOTUM, ZBTB8A, RBM24, CABP7, PARVA, PHACTR4, ACER2, ZNF738, PI4KA, PCDH17, SYT14, P2RX7, VGLL2, MICOS10-NBL1, ADGRA2, ZNF784, TMEM135, MAPK8, KLHL6, MTMR3, MINK1, ZSWIM4, TIGD5, RPS6KA5,
NAA15, ITCH, FOXC2, NCSTN, SET, TMEM178B, COL8A1, ATG14, FUT9, MAP3K5, DENND2C, KANK2, ROCK1, DEPDC5, ZNF740, AQP11, PPP1R12A, TLN1, ACTG1, CRYBB3, NFIL3, CNN1, PRDM16, CBX5, NOTO,
USP37, CTNNA2, UHMK1, SERPINE1, PKN2, FBXO9, TENM2, SRSF1, NBL1, ARHGAP19, DDX6, POGK, RIMS1, THUMPD3, SLC24A2, XYLT1, PPL, ERLIN1, SLC35B3, RSF1, ATG4D, SOX6, BCL7A, OSR1, ETS2,
NUFIP2, ABCA1, RRAGC, SLC25A23, AHSA2P, ATP1A2, DLC1

Predicted targets whose best site is 7mer-m8 (206):
MN1 SLC9A8 CSDC2 ADAMTSL3 HIF1A MRM3 DNAJB5 CLK2 SORL1 PLXNB1 KLF12 CHCHD4 TRAF3 FIGN FAM76B ZC2HC1C ZCCHC2 ZNF394 ZFP91 WNT7B LIMD2 MINDY3 SWAP70 ITGA8 RAB10
TRIP4 FXR1 ZEB1 SLC24A4 PHTF2 FKBP5 NCOA2 PPM1L PPM1B RANBP3 FSTL4 EPB41L3 GSK3B GINM1 ABTB2 USP19 RAB9B MAP4K3 GRHPR PPFIBP1 GARRE1 NLK SNAI1 UBN2 STOX2
BAAT TMED8 RNF11 CDKN1B SIRT1 ZBTB18 MFHAS1 TXNRD1 JAG1 STON2 RNF38 MCFD2 HSPA5 ZNF148 DENND6A RBBP4 RIN2 HOXA7 AFTPH NAALADL2 MYH9 UBQLN4 STK4 FSD1 ARHGAP20
POU3F1 TMEM245 SAT1 RBPMS TOGARAM2 MGAT3 RANBP2 NIPAL3 HSPBAP1 CDH2 DDX5 YIPF2 ZNF654 DONSON RORB GRIK3 CD276 E2F6 NCOR1 DEPDC1B SH3PXD2A ADD3 TOX3 WNK3 SP1
USP27X ZNF706 SEMA3F GOSR1 KLHL3 ZNF300 RFFL RAB27B TM9SF3 ABCC5 TET2 STRN USF3 CELF2 RASSF3 PTPN9 RGMA ZDHHC21 FAM169A DDX3Y SRL TSPAN3 ADAMTS5 PNP MRPS25
PPP4R1L TRPM4 AGO3 CCNL1 ST6GAL1 EMC7 KLHL23 ITGA4 ENSG00000267618 RGMB ATP2B2 APMAP PTGIS SLC36A4 STX4 TAB3 AMN WIPI2 HIF1AN GRK3 EXTL3 MARCHF8 BCAP29 EIF5B RRP15
DUSP14 ZNF641 C15orf61 EIF2B2 APPBP2 PPP1R2 FANCA FAM222B MATN2 YAF2 UBAP1 BROX HIP1R RB1 PRPF40A SLC46A1 CDC73 MARCHF7 LAMC1 HLF NCKAP1 CSRNP2 SMARCE1 KLF9 ZBED4
ZBTB5 SP2 GNG5 RANBP10 CBL SRRM4 TANC2 CAPRIN1 PACRGL CDKN1C DDX3X NFE2L1 SPRYD7 MAP2 WAPL IST1 EPHA7 RAD54L2 RHEB DERL2 TSR2 GANAB ARIH2 CAV1 RGS17
BTG1 XPOT RUBCN LASP1 UBE2G1 NLRC3

Predicted targets whose best site is 8mer (270):
FCHSD1, WDR76, GPD2, ARHGEF12, KCND3, B4GAT1, ZNF24, HDLBP, CECR2, ZNF23, AKAP1, RTN4RL2, ATP13A2, MUC21, ZNF516, PCYOX1, MYO5A, HSPA4, FZD4, GJA5, SLC25A37, RLIM, METTL21A, ZIK1, AUTS2,
ZNF776, SLC24A3, DESI1, SMARCD1, HGF, ZNF547, UBL3, NAA40, ZBTB42, TBC1D14, GMEB1, ZNF652, ZSCAN29, AIP, RFX3, SLC35E1, ZNF594, EXOC8, ZNF710, ECE1, MFSD6, YIPF6, FER, ZNF703, SLC35A3,
RUNX1T1, ZNF704, ZNF791, ZNF772, FAM234A, TSPAN6, BTRC, SARAF, INTS8, MICAL3, CCDC120, PPARGC1A, CSGALNACT1, ACVR2A, KYAT3, PLEKHH1, SLF2, ATXN3, TTC9, P3H2, BLTP1, MYEF2, GPRC5A, ETV6, BEND3,
ZNF256, TENM4, ITGA3, TMEM63B, RAD23B, ANGEL2, RGS10, PAX3, ZNF629, ALS2, CNOT6L, ZNF233, CCDC43, LYSMD3, C8orf88, MARK4, MBD5, PNPLA6, ONECUT2, CHN2, ZNF480, ARHGAP21, PLXNC1, ATXN7, ZCCHC4,
MAML3, ZNF846, MANEAL, SEC24C, RASSF2, GRB10, PPP1R9A, GPR63, ABCC1, BTBD9, PDE4D, AP1G1, SRRM1, PARP12, UNG, ZFP2, ZNF614, PALS1, ZNF512B, CCNJ, CCDC88C, CACUL1, RALGAPA1, CA12, M6PR,
CLCN3, LARP4, WNT2, BCAM, FLRT3, ATXN7L1, LMAN2, CDKN2AIP, PLXNA2, TSPYL1, E2F3, WDTC1, MAB21L1, ERBB4, ARF6, GBP1, BICC1, VPS26A, ACP4, NECTIN2, ZNF225, SULF1, KLHL29, IPO8, SORCS3,
FAM107B, CDCA7L, TBC1D8, EPB41L1, ZNF528, IKBKB, TST, PDPN, CELSR1, KIAA1958, WDR44, ZNF286B, ARHGAP17, EMC10, HYCC2, ETS1, TMEM215, PLXND1, TIMM10, CRYBG3, SOS2, PODXL, MAP3K11, KIAA0040, JUNB,
CYLC2, CLIP1, OTX1, LARGE1, AKAP13, USP31, FZD6, BTBD3, MRPL22, ZNF584, DPP8, ZNF544, ZFYVE27, DRAM1, C1GALT1, PPP6C, MAGT1, GPHRB, HSPA12A, KPNA4, GCNT2, ARHGAP12, KIAA0753, FPGS, MIOS,
MRTFB, ACVR1B, EVX2, DYRK1A, CLOCK, CLTC, FBXO30, ASRGL1, MON1B, TRMT1L, NECTIN1, ZNF627, NAB2, IL23R, FP15737, ZNF439, MAPRE2, TAF9B, ZNF226, EHD4, NSG1, BRD7, ZNF579, TSPAN5, LOC105378242,
DDI2, PXN, DDR1, ZNF561, LCOR, ZNF667, NCBP3, ZNF329, ANKRD13C, PAXBP1, HAPLN1, TGFB2, ZNF625, NPAS2, GIT1, PRR14L, PAN3, RBM47, ANK3, MYRF, CREBRF, SACS, NINL, ZBTB20, ACVR2B,
TAOK1, LIN7C, ZNF788P, HMCN1, ZBTB37, RAB21, NTNG1, GPHRA, MGAT4B, PRDM5, SUN1, INO80D, ZNF709, BLCAP, PREPL, CDH8, GRIP1, ABHD17C, SLAMF8, ZNF415
